# vagina development

Organism: Canis lupus familiaris
Source: Gene Ontology annotations
Aspect: biological process
Evidence codes: IEA electronic annotation

The reproductive developmental process whose specific outcome is the progression of the vagina over time, from its formation to the mature structure.

Genes annotated directly (1):
- LHX1 (LIM homeobox 1): involved in, IEA

Identifier: GO:0060068
Parent terms: is a female genitalia development
